# PMC6031111-40478 2018 555 MOESM5 ESM.xlsx-C9ALS Cerebellum DOWN-GeneID

Organism: Homo sapiens
Source: Enrichr library Rummagene signatures
Set type: gene sets mined from supplementary tables of open-access papers
Resource: https://rummagene.com/

Labelled down (24):
ADAM11, ARHGDIG, C2CD5, CA4, CYP2E1, DNAJC9, FAM209A, FAM209B, FBXO9, GDPD1, GLS2, GRIPAP1, HNRNPDL, IBSP, NICN1, OPRL1, PGP, PRRT2, RNF183, SLC35E2A, SLC35E2B, SS18L1, TIPE1, TMEM145

Study: PMC6031111
